interleukin-20 binding
Homo sapiens, Gene Ontology annotations

Binding to interleukin-20.

Identifier: GO:0042015
Synonyms: IL-20 binding
Parent terms: is a cytokine binding
Aspect: molecular function
Evidence codes: IBA biological aspect of ancestor; IEA electronic annotation

Genes annotated directly (3):
- IL20RA (interleukin 20 receptor subunit alpha): enables, IBA; IEA
- IL20RB (interleukin 20 receptor subunit beta): enables, IBA; IEA
- IL22RA1 (interleukin 22 receptor subunit alpha 1): enables, IEA
